Organism: Homo sapiens
Source: DGIdb

Targets (5):
- NPC1 (NPC intracellular cholesterol transporter 1): DTC
- PKM (pyruvate kinase M1/2): DTC
- SMN1 (survival of motor neuron 1, telomeric): DTC
- SMN2 (survival of motor neuron 2, centromeric): DTC
- TP53 (tumor protein p53): DTC

Compound: CID 752709
